Regulation of localization of FOXO transcription factors
Rattus norvegicus, Reactome, Enrichment Map gene sets

Identifier: R-RNO-9614399.1
Note: members projected from human orthologs

Genes (12):
- Akt1 (AKT serine/threonine kinase 1)
- Akt2 (AKT serine/threonine kinase 2)
- Akt3 (AKT serine/threonine kinase 3)
- Foxo1 (forkhead box O1)
- Foxo3 (forkhead box O3)
- Foxo4 (forkhead box O4)
- Foxo6 (forkhead box O6)
- Sfn (stratifin)
- Ywhab (tyrosine 3-monooxygenase/tryptophan 5-monooxygenase activation protein, beta)
- Ywhag (tyrosine 3-monooxygenase/tryptophan 5-monooxygenase activation protein, gamma)
- Ywhaq (tyrosine 3-monooxygenase/tryptophan 5-monooxygenase activation protein, theta)
- Ywhaz (tyrosine 3-monooxygenase/tryptophan 5-monooxygenase activation protein, zeta)
